Gene list: Complete congenital stationary night blindness
Species: Homo sapiens
Database: Enrichr library DisGeNET
Set type: genes associated with a disease
Resource: https://www.disgenet.org

Genes (15):
- CABP4 (calcium binding protein 4)
- CACNA1F (calcium voltage-gated channel subunit alpha1 F)
- FGFR2 (fibroblast growth factor receptor 2)
- GNAT1 (G protein subunit alpha transducin 1)
- GPR179 (G protein-coupled receptor 179)
- GRK1 (G protein-coupled receptor kinase 1)
- GRM6 (glutamate metabotropic receptor 6)
- LRIT3 (leucine rich repeat, Ig-like and transmembrane domains 3)
- NYX (nyctalopin)
- PDE6B (phosphodiesterase 6B)
- RHO (rhodopsin)
- SAG (S-antigen visual arrestin)
- SLC24A1 (solute carrier family 24 member 1)
- TRAPPC9 (trafficking protein particle complex subunit 9)
- TRPM1 (transient receptor potential cation channel subfamily M member 1)
